# RP5-1113E3.3

Organism: Homo sapiens
Source: miEAA, NPInter mature

microRNAs (6):
hsa-miR-323a-3p hsa-miR-582-3p hsa-miR-9-5p hsa-miR-144-3p hsa-miR-361-3p hsa-miR-139-3p
